microRNA set: regulation of adenylate cyclase activity (GO:0045761)
Species: Mus musculus
Database: miEAA, GO Annotations indirect mature

microRNAs (2):
- mmu-miR-149-5p
- mmu-miR-541-5p
